# melatonin biosynthetic process

Organism: Drosophila melanogaster
Source: Gene Ontology annotations
Aspect: biological process
Evidence codes: IEA electronic annotation; ISS sequence or structural similarity

The chemical reactions and pathways resulting in the formation of melatonin (N-acetyl-5-methoxytryptamine).

Genes annotated directly (2):
- AANATL2 (Arylalkylamine N-acetyltransferase-like 2): involved in, IEA
- speck (speck): involved in, ISS; IEA

Identifier: GO:0030187
Synonyms: melatonin anabolism; melatonin biosynthesis; melatonin formation; melatonin synthesis
Parent terms: is a melatonin metabolic process; is a indole-containing compound biosynthetic process; is a hormone biosynthetic process
